Organism: Schizosaccharomyces pombe
Source: PomBase single-locus phenotype annotations

Genes whose perturbation gives this phenotype (9):
- rpt4 (proteasome regulatory subunit Rpt4): rpt4-1 (amino_acid_mutation, Not assayed or wild type, Chromatin immunoprecipitation experiment) PMID:29214404
- iss10 (protein Iss10): iss10delta (deletion, Chromatin immunoprecipitation experiment) PMID:33574613; iss10delta (deletion, Chromatin immunoprecipitation experiment) PMID:24713849; iss10delta (deletion, Chromatin immunoprecipitation experiment) PMID:24210919
- mmi1 (YTH family RNA-binding protein Mmi1): mmi1delta (deletion, Chromatin immunoprecipitation experiment) PMID:26942678; mmi1-W112A (amino_acid_mutation, Not assayed or wild type, Chromatin immunoprecipitation experiment) PMID:30651569
- red1 (protein Red1): red1delta (deletion, Chromatin immunoprecipitation experiment) PMID:24713849; red1delta (deletion, Chromatin immunoprecipitation experiment) PMID:24210919
- tor2 (TORC1 serine/threonine protein kinase Tor2): tor2-ts6 (amino_acid_mutation, Not assayed or wild type, Chromatin immunoprecipitation experiment) PMID:33574613
- red5 (zinc finger CCCH domain-containing protein): red5+ (wild_type, Knockdown, Chromatin immunoprecipitation experiment) PMID:24713849
- mtl1 (exosome RNA helicase subunit Mtl1): mtl1+ (wild_type, Knockdown, Chromatin immunoprecipitation experiment) PMID:24713849; mtl1-1 (amino_acid_mutation, Not assayed or wild type, Chromatin immunoprecipitation experiment) PMID:24210919
- ccr4 (CCR4-Not complex subunit Ccr4): ccr4delta (deletion, Chromatin immunoprecipitation experiment) PMID:26942678
- erh1 (protein erh1): erh1delta (deletion, Chromatin immunoprecipitation experiment) PMID:26942678

Phenotype: decreased histone H3-K9 methylation at heterochromatin island during vegetative growth
A cellular process phenotype observed in the vegetative growth phase of the life cycle in which methylation of lysine at position 9 of histone H3 at heterochromatin islands occurs to a lower extent than normal.
Identifier: FYPO:0003230
Synonyms: decreased histone H3 K9 methylation at heterochromatin island during vegetative growth; decreased histone H3K9me at heterochromatin island during vegetative growth; decreased histone lysine H3 K9 methylation at heterochromatin island during vegetative growth; reduced histone H3-K9 methylation at heterochromatin island during vegetative growth
Parent terms: is a decreased histone H3-K9 methylation during vegetative growth
